Organism: Homo sapiens
Source: Enrichr library Rare Diseases GeneRIF ARCHS4 Predictions
Set type: genes associated with a disease
Resource: https://www.ncbi.nlm.nih.gov/gene/about-generif

Genes (200):
ABLIM2, ACO2, ACTN2, ADAM11, ADCY1, ADCY5, ADGRB2, ADPRHL1, AGAP2, AK5, AKAP6, APBB1, APLP1, ASPNAT, ATP1A2, ATP1A3, ATP2B2, ATP2B3, B3GAT1, BRSK1, BSN, CA11, CABP1, CADM3, CAMK2A,
CAMK2B, CAMK2N1, CAMKK2, CASQ2, CEND1, CHD5, CHN1, CHRM1, CKMT2, CLCN4, CLIP3, CMYA5, CORO6, CPLX1, CPLX2, CSRP3, DDN, DES, DIRAS1, DIRAS2, DLG4, DLGAP1, DNAJC6, DNM1, FABP3,
FAIM2, FAM163B, FBXL16, FBXO40, FXYD1, GABBR1, GABBR2, GABRD, GALNT17, GAS7, GNAO1, GOT1, GRIN1, GRIN2A, HCN2, HHATL, HPCA, HPCAL4, HRC, HSPB7, IDS, KCNA2, KCNC1, KCNH3, KCNIP2,
KCNJ4, KCNJ9, KCNQ2, KCNT1, KIAA0513, KIF1A, KIF5A, KNDC1, LDB3, LGI3, LMOD2, LRRC2, LYNX1, MAOB, MAP1A, MAPK8IP2, MAPRE3, MAPT, MB, MLIP, MTURN, MYBPC3, MYH7, MYL3, MYOM1,
MYOM2, MYOM3, MYOZ2, NAPB, NCDN, NCS1, NDRG2, NDRG4, NGEF, NPTXR, NPY6RP, NRAP, NRGN, NRXN2, OLFM1, PACSIN1, PDE4DIP, PDZD4, PERM1, PGAM2, PHF24, PHYHIP, PINK1, PLN, PNMA8B,
POPDC2, PPFIA4, PPP1R12B, PPP2R2C, PRKAR1B, PRRT2, PSD, PTGDS, RAB3A, RAB6B, RAPGEF4, RASGRF1, RBFOX1, RBFOX3, RCAN2, RIMS3, RP5-1187M17.10, RPH3A, RUNDC3A, SCAMP5, SCN1B, SCN2B, SEPTIN4, SEPTIN5, SHISA4,
SLC12A5, SLC17A7, SLC1A2, SLC22A17, SLC25A23, SLC25A4, SLC4A3, SLC6A1, SLC6A17, SLC6A7, SLC8A2, SMYD1, SNAP25, SNAP91, SNCB, SNPH, SNTA1, SORBS1, SPHKAP, SPTBN4, SRCIN1, SRL, STX1B, STXBP1, STYXL2,
SULT4A1, SV2B, SYN1, SYN2, SYNGR1, SYNPO, SYNPO2L, SYP, SYT1, TCAP, TEF, THRA, TMEM151B, TMEM59L, TMOD2, TNNC1, TOM1L2, TPPP, TRIM54, TUBB4A, UNC13A, UNC45B, VAMP2, VSNL1, XIRP1

Set: Long QT syndrome 11
